Organism: Homo sapiens
Source: miEAA, miRBase Seed family mature

microRNAs (1):
hsa-miR-4666a-3p

microRNA set: AUACAAU
